Gene set: Asperger Syndrome
Species: Homo sapiens
Database: Enrichr library DisGeNET
Set type: genes associated with a disease
Resource: https://www.disgenet.org

Genes (11):
ARSD, DISC1, DISC2, MTHFR, NOS1, NOS2, NRXN1, OXTR, SHANK3, SLC6A4, TSNAX
